# proton transport

Organism: Homo sapiens
Source: Harmonizome dataset GO Biological Process Annotations 2015
Set type: biological process

The directed movement of protons (hydrogen ions) into, out of or within a cell, or between cells, by means of some agent such as a transporter or pore. (Gene Ontology, GO_0015992)

Genes (125):
- ASIC5 (acid sensing ion channel subunit family member 5)
- ATP12A (ATPase H+/K+ transporting non-gastric alpha2 subunit)
- ATP1A2 (ATPase Na+/K+ transporting subunit alpha 2)
- ATP1A4 (ATPase Na+/K+ transporting subunit alpha 4)
- ATP4A (ATPase H+/K+ transporting subunit alpha)
- ATP4B (ATPase H+/K+ transporting subunit beta)
- ATP5F1A (ATP synthase F1 subunit alpha)
- ATP5F1B (ATP synthase F1 subunit beta)
- ATP5F1C (ATP synthase F1 subunit gamma)
- ATP5F1D (ATP synthase F1 subunit delta)
- ATP5F1E (ATP synthase F1 subunit epsilon)
- ATP5MC1 (ATP synthase membrane subunit c locus 1)
- ATP5MC2 (ATP synthase membrane subunit c locus 2)
- ATP5MC3 (ATP synthase membrane subunit c locus 3)
- ATP5ME (ATP synthase membrane subunit e)
- ATP5MF (ATP synthase membrane subunit f)
- ATP5MG (ATP synthase membrane subunit g)
- ATP5MGL (ATP synthase membrane subunit g like)
- ATP5PB (ATP synthase peripheral stalk-membrane subunit b)
- ATP5PD (ATP synthase peripheral stalk subunit d)
- ATP5PF (ATP synthase peripheral stalk subunit F6)
- ATP5PO (ATP synthase peripheral stalk subunit OSCP)
- ATP6AP1 (ATPase H+ transporting accessory protein 1)
- ATP6AP1L (ATPase H+ transporting accessory protein 1 like (pseudogene))
- ATP6V0A1 (ATPase H+ transporting V0 subunit a1)
- ATP6V0A2 (ATPase H+ transporting V0 subunit a2)
- ATP6V0A4 (ATPase H+ transporting V0 subunit a4)
- ATP6V0B (ATPase H+ transporting V0 subunit b)
- ATP6V0C (ATPase H+ transporting V0 subunit c)
- ATP6V0D1 (ATPase H+ transporting V0 subunit d1)
- ATP6V0D2 (ATPase H+ transporting V0 subunit d2)
- ATP6V0E1 (ATPase H+ transporting V0 subunit e1)
- ATP6V0E2 (ATPase H+ transporting V0 subunit e2)
- ATP6V1A (ATPase H+ transporting V1 subunit A)
- ATP6V1B1 (ATPase H+ transporting V1 subunit B1)
- ATP6V1B2 (ATPase H+ transporting V1 subunit B2)
- ATP6V1C1 (ATPase H+ transporting V1 subunit C1)
- ATP6V1C2 (ATPase H+ transporting V1 subunit C2)
- ATP6V1D (ATPase H+ transporting V1 subunit D)
- ATP6V1E1 (ATPase H+ transporting V1 subunit E1)
- ATP6V1E2 (ATPase H+ transporting V1 subunit E2)
- ATP6V1F (ATPase H+ transporting V1 subunit F)
- ATP6V1G1 (ATPase H+ transporting V1 subunit G1)
- ATP6V1G2 (ATPase H+ transporting V1 subunit G2)
- ATP6V1G3 (ATPase H+ transporting V1 subunit G3)
- ATP6V1H (ATPase H+ transporting V1 subunit H)
- COA6 (cytochrome c oxidase assembly factor 6)
- COX10 (cytochrome c oxidase assembly factor heme A:farnesyltransferase COX10)
- COX11 (cytochrome c oxidase copper chaperone COX11)
- COX15 (cytochrome c oxidase assembly factor COX15)
- COX4I1 (cytochrome c oxidase subunit 4I1)
- COX4I2 (cytochrome c oxidase subunit 4I2)
- COX5A (cytochrome c oxidase subunit 5A)
- COX5B (cytochrome c oxidase subunit 5B)
- COX6A1 (cytochrome c oxidase subunit 6A1)
- COX6A2 (cytochrome c oxidase subunit 6A2)
- COX6B1 (cytochrome c oxidase subunit 6B1)
- COX6B2 (cytochrome c oxidase subunit 6B2)
- COX6C (cytochrome c oxidase subunit 6C)
- COX7A1 (cytochrome c oxidase subunit 7A1)
- COX7A2 (cytochrome c oxidase subunit 7A2)
- COX7A2L (cytochrome c oxidase subunit 7A2 like)
- COX7B (cytochrome c oxidase subunit 7B)
- COX7B2 (cytochrome c oxidase subunit 7B2)
- COX7C (cytochrome c oxidase subunit 7C)
- COX8A (cytochrome c oxidase subunit 8A)
- COX8C (cytochrome c oxidase subunit 8C)
- COXFA4 (cytochrome c oxidase associated subunit FA4)
- CYB5A (cytochrome b5 type A)
- DMAC2L (distal membrane arm assembly component 2 like)
- HVCN1 (hydrogen voltage gated channel 1)
- MT-ATP6 (mitochondrially encoded ATP synthase 6)
- MT-ATP8 (mitochondrially encoded ATP synthase 8)
- MT-CO1 (mitochondrially encoded cytochrome c oxidase I)
- MT-CO2 (mitochondrially encoded cytochrome c oxidase II)
- MT-CO3 (mitochondrially encoded cytochrome c oxidase III)
- MT-CYB (mitochondrially encoded cytochrome b)
- NNT (nicotinamide nucleotide transhydrogenase)
- NOX1 (NADPH oxidase 1)
- NOX5 (NADPH oxidase 5)
- SLC11A2 (solute carrier family 11 member 2)
- SLC15A1 (solute carrier family 15 member 1)
- SLC15A2 (solute carrier family 15 member 2)
- SLC17A5 (solute carrier family 17 member 5)
- SLC2A10 (solute carrier family 2 member 10)
- SLC2A9 (solute carrier family 2 member 9)
- SLC33A1 (solute carrier family 33 member 1)
- SLC33A2 (solute carrier family 33 member 2)
- SLC35A1 (solute carrier family 35 member A1)
- SLC35A2 (solute carrier family 35 member A2)
- SLC35A3 (solute carrier family 35 member A3)
- SLC35A4 (solute carrier family 35 member A4)
- SLC35A5 (solute carrier family 35 member A5)
- SLC36A1 (solute carrier family 36 member 1)
- SLC36A2 (solute carrier family 36 member 2)
- SLC36A3 (solute carrier family 36 member 3)
- SLC47A1 (solute carrier family 47 member 1)
- SLC4A11 (solute carrier family 4 member 11)
- SLC9A1 (solute carrier family 9 member A1)
- SLC9A2 (solute carrier family 9 member A2)
- SLC9A3 (solute carrier family 9 member A3)
- SLC9A4 (solute carrier family 9 member A4)
- SLC9A5 (solute carrier family 9 member A5)
- SLC9A6 (solute carrier family 9 member A6)
- SLC9A7 (solute carrier family 9 member A7)
- SLC9A8 (solute carrier family 9 member A8)
- SLC9A9 (solute carrier family 9 member A9)
- SLC9B1 (solute carrier family 9 member B1)
- SLC9B2 (solute carrier family 9 member B2)
- SLC9C1 (solute carrier family 9 member C1)
- SLC9C2 (solute carrier family 9 member C2 (putative))
- SLC9D1 (solute carrier family 9 member D1)
- STOML2 (stomatin like 2)
- SURF1 (SURF1 cytochrome c oxidase assembly factor)
- TCIRG1 (T cell immune regulator 1, ATPase H+ transporting V0 subunit a3)
- UCP1 (uncoupling protein 1)
- UCP2 (uncoupling protein 2)
- UCP3 (uncoupling protein 3)
- UQCR10 (ubiquinol-cytochrome c reductase, complex III subunit X)
- UQCR11 (ubiquinol-cytochrome c reductase, complex III subunit XI)
- UQCRC1 (ubiquinol-cytochrome c reductase core protein 1)
- UQCRFS1 (ubiquinol-cytochrome c reductase, Rieske iron-sulfur polypeptide 1)
- UQCRH (ubiquinol-cytochrome c reductase hinge protein)
- UQCRQ (ubiquinol-cytochrome c reductase complex III subunit VII)
- VPS9D1 (VPS9 domain containing 1)

Link: http://amigo.geneontology.org/amigo/term/GO:0015992
